# mir-30

Organism: Sus scrofa
Source: miEAA, miRBase Family precursor

microRNAs (6):
ssc-mir-30a, ssc-mir-30b, ssc-mir-30c-1, ssc-mir-30c-2, ssc-mir-30d, ssc-mir-30e
